# HCC2218 (part 2 of 2)

Organism: Homo sapiens
Source: Harmonizome dataset CCLE Cell Line Gene CNV Profiles
Set type: cell line
Association: gene-cell line associations by copy number variation of gene across cell lines
Measurement: copy number variation by microarray

disease: primary ductal carcinoma (Cell Line Ontology, CLO_0003652)

Low copy number, continued:
DDX19B, UPK1B, B4GALT4, COX17, NR1I2, CFAP91, RABL3, HGD, BTLA, CD200, IGFBP4, GJD3, MIX23, MECR, NR1D1, RARA, CDC6, RSRC1, TMEM200B, USP32P2, NBR1, CCDC200, TMEM106A, NFAT5, MIR140,
EXOSC6, LOC644172, SPPL2C, SMG1P7, SNORD103B, SNORD103A, PUM1, NBR2, PDIA5, SOCS7, EPOP, CSTA, CDK6, ILDR1, SLC15A2, PARP9, EAF2, CASR, ARGFX, CD36, VPS37D, METTL27, CLDN4, CLDN3, ABHD11,
BICDL3P, TMEM270, PON1, STEAP1, MIR1972-2, MIR1972-1, CLDN12, ATP6V1A, SIDT1, NAA50, USF3, MIR4446, SPICE1, PCOLCE2, RPL23AP82, ARL4D, TIGIT, ABHD10, PLCXD2, CD96, NECTIN3, MIR568, MIR4796, MIR2117, ASB16,
ASB16-AS1, LSM12, HROB, MEOX1, TMUB2, ATXN7L3, SLC25A39, RUNDC3A, FAM171A2, RNY4, GRN, HDAC5, G6PC3, GPATCH8, PYY, UBTF, MIR3914-1, MIR3914-2, PHLDB2, DBF4B, DCAKD, NMT1, GPR156, LOC100506083, FCSK,
DDX19A, ST3GAL2, POPDC2, SNORD111, ZBTB38, SNORD111B, COG4, SF3B3, LCE1E, KRT222, SMARCE1, KRT10, KRT28, KRT27, KRT26, KRT25, KRT10-AS1, LIMK1, LAT2, EEFSEC, EIF4H, GTF2IRD1, MIR590, ELN, KRTAP9-9,
KRTAP9-4, KRTAP9-2, TNS4, KRTAP1-5, KRTAP3-2, KRTAP3-3, KRT40, KRTAP3-1, KRT39, KRT23, KRT20, TOP2A, KRTAP4-9, KRTAP4-1, KRTAP4-3, KRTAP4-2, KRTAP4-5, KRTAP4-4, KRTAP4-6, CLEC18A, RAPGEFL1, WIPF2, LCE1D, THRA, EDC4,
NRN1L, SLC12A4, DPEP3, SNORD99, SNORA61, SNHG12, SNORA16A, SNORA44, CTRL, PSMB10, LCAT, RAB42, RNU11, TRNAU1AP, CHTF8, HAS3, TAF12, OPRD1, PTGES3L, IFI35, AARSD1, RND2, PTGES3L-AARSD1, VAT1, RPL27,
G6PC1, MATN1-AS1, MED18, ENKD1, C16orf86, ATP5IF1, DNAJC8, RPA2, PPP1R8, XKR8, SCARNA1, STX12, SRSF4, THEMIS2, CYB5B, THAP11, NUTF2, SESN2, EYA3, AARS1, MAPT-AS1, STAG3L3, NCF1B, GTF2IRD2P1, NSUN5P2,
LOC541473, KRT12, GRM3, TMEM243, YTHDF2, GMEB1, ABCB4, CROT, TP53TG1, HCLS1, IGSF11-AS1, ADCY5, NFATC3, ESRP2, MYLK, STX1A, DNAJC30, KANSL1-AS1, MIR4284, BUD23, SLC25A13, ABCB1, STEAP2, UPK3B, MIR4754,
ZNF497, A1BG-AS1, A1BG, ZNF837, ZSCAN22, BAZ1B, RUNDC3B, SNTB2, CCDC191, ZBTB20-AS1, ZDHHC23, SLC4A1, SEMA3C, IFI6, FGR, PLEKHM1, PSKH1, ELAVL4, NCF1C, CASTOR2, STAG3L1, TRIM74, TRIM73, NSUN5P1, HSF4,
MATCAP1, NOL3, FBXL8, EXOC3L1, KRTAP17-1, KRTAP16-1, FBXL9P, KRT34, TMEM208, ELMO3, E2F4, MIR328, KRT37, KRT31, FHOD1, SLC9A5, PLEKHG4, LOC100505782, KRT38, TPPP3, FSTL1, GSK3B, CD80, TMEM39A, TIMMDC1,
POGLUT1, ADPRH, CIAO2B, TMEM60, PHTF2, TERB1, KCTD19, DYNC1LI2, NAE1, CES4A, KRTAP9-8, PDP2, CDH16, LRRC36, CA7, RRAD, ACD, PARD6A, IL34, CCR7, KRTAP4-7, NPHP3-ACAD11, ACAD11, RFC2, KRTAP1-3,
KRTAP4-8, KRTAP4-12, KRTAP9-1, HSD11B2, AGRP, ZDHHC1, UTP4, CASC3, MSL1, PTPRU, SLC38A7, RIPOR1, PLA2G15, DPEP2, GOT2, LGALS9C, EPB41, PSME3, AOC2, BECN1, RAMP2-AS1, AOC3, AOC4P, RAMP2, VPS25,
WNK4, LINC00671, COA3, CNTD1, RUNDC1, HNF1B, IQCJ, MATN1, GFOD2, CENPT, AADAC, PIGN, PHACTR4, MAPT, C17orf78, DUSP14, DMTF1, ELAPOR2, IGSF11, DDX52, MED24, LASP1, MCPH1, ZFP1, ZNRF1,
MLKL, LDHD, LHX1, CFAP69, CCL16, CCL23, CCL15, CCL18, CCL3, LYZL6, CCL5, HEATR9, YWHAG, SSC4D, KRT24, MUC4, MIR378F, MAGI2-AS2, MYOM3, PNRC2, IFNLR1, GALE, LYPLA2, HMGCL, CNR2,
FUCA1, GAS2L2, MMP28, PGBDF, RASL10B, RPS5, TAF15, CES3, NIPAL3, GRHL3, SRRM1, MAGI2-AS3, CARMIL2, CFAP44, ATG3, LOC646862, ZNF584, FAM76A, SCHIP1, CD164L2, KLHL11, ODAD4, KLHL10, NT5C3B, SYTL1,
FKBP10, KRT16, JUP, P3H4, KRT17, KRT42P, LOC644961, KRT36, TMEM222, KRT15, KRT13, KRT19, KRT32, KRT35, RPL21P28, GPR3, HAP1, GAST, EIF1, PSMD7, ZNF385C, NKIRAS2, DNAJC7, CNP, GABARAPL2,
ZNF385B, GHDC, CDH5, LINC00920, BEAN1, KCNAB1, KRT9, PMS2P5, KRT14, STAG3L2, MARVELD3, GTF2IRD2B, RCC1L, POM121C, TAT, PMS2P3, SPDYE5, ZNF821, IST1, ATXN1L, SNORA70D, PHLPP2, SNORD71, TRADD, B3GNT9,
KRT33A, PLA1A, PHAF1, CBFB, GTF2E1, FGL2, PMS2P9, MTSS2, CHST4, ZNF19, ZNF23, CHST5, TANGO6, MIR4719, SNORA50A, SNORA46, SETD6, NDRG4, MIR4695, ALDH4A1, TAS1R2, MIR548D2, MIR548AA2, ATP6V0D1, KRTAP4-11,
SLC7A6, GINS3, DDX28, EMC1, MRTO4, LOC100506730, ARAP2, PDXDC2P-NPIPB14P, NBL1, PTAFR, SMPDL3B, RANBP10, TSNAXIP1, ZNF324B, ZNF446, SLC27A5, MIR138-2, GTPBP10, NEK11, LOC440434, POM121, TK2, YWHAEP7, SYNRG, SRCIN1,
CCL26, POLQ, RFWD3, FA2H, EZH1, TUBG1, PSMC3IP, COASY, MLX, CNTNAP1, PLEKHH3, CCR10, TUBG2, NAGLU, HSD17B1, NECAP2, CCDC146, MIR2909, FAM43B, PLA2G2D, CAMK2N1, MUL1, RNF186, LINC01141, PLA2G2E,
OTUD3, RPL13AP17, PLA2G2C, PLA2G2F, UBXN10, VWA5B1, CCL4, CCL14, CCL15-CCL14, RDM1, UQCRHL, HSPB1, RHBDD2, MIR4651, SNORA14A, TMEM120A, POR, MDH2, STYXL1, CROCCP3, RPL11, ELOA, ELOA-AS1, ID3, PITHD1,
IL22RA1, HNRNPR, ZNF436-AS1, ZNF436, SRSF10, LOC284632, ASAP3, AHDC1, KLHDC7A, CCL24, RCAN3AS, RCAN3, STPG1, LINC00910, HCCAT5, BOC, LOC100506172, FCN3, MAP3K6, ACLY, SLC9A1, WDTC1, TMEM108, DHRS11, MRM1,
WASF2, ZNHIT3, DHX58, RAB5C, HSPB9, KAT2A, HCRT, KCNH4, PIGW, TERF2IP, KARS1, GGNBP2, STAT5B, CMTM2, CMTM3, CKLF, CMTM1, CMTM4, CKLF-CMTM1, ADAT1, LINC00974, AP1G1, SLC7A6OS, ARHGAP31, STAG1,
TMEM170A, GTF2I, CMTR2, DTX2P1-UPK3BP1-PMS2P11, PRSS54, ZP3, RUNX3, MIR4420, MT3, MT4, MT2A, MT1L, MT1M, MT1E, MT1A, MT1DP, BBS2, MT1JP, MT1F, MT1B, MT1X, MT1H, MT1G, MT1IP, IFFO2,
CLIP2, CTCF, WWP2, HIP1, SMPD3, SPEN-AS1, ARL2BP, CCL22, PSME3IP1, RSPRY1, TEX46, CES2, DUS2, AKR7A2, SLC66A1, MBNL1, AKR7A3, MICOS10, MICOS10-NBL1, SLC12A3, HERPUD1, COQ9, POLR2C, CCDC102A, DOK4,
ADGRG1, ADGRG5, CCL17, CIAPIN1, COL6A5, ZNF324, SNHG3, RCC1, KATNB1, MON1B, PADI6, PADI4, CPLANE2, ARHGEF19, HACD2, ARHGAP23, SDHB, ATP13A2, MIR4684, C1QA, EPHA8, ZBTB40, SZRD1, APTR, PLA2G2A,
GSAP, RETREG3, MIR5010, AATF, HP1BP3, SH2D5, CDA, KIF17, PINK1, MIR3134, DYNC1I1, E2F2, RSBN1L, HTR1D, DDI2, SLC25A34, FBLIM1, AGMAT, DNAJA2, EPHA2, SRARP, DNAJC16, PLEKHM2, ADAM22, CTRC,
CASP9, EFHD2, PLCD3, NETO2, USB1, ZNF319, MMP15, CSNK2A2, CFAP20, CFAP263, NCF1, GTF2IRD2, SLIT2-IT1, CELA2B, VAC14-AS1, KRTAP9-3, TRNP1, TENT5B, UBR4, RAB6B, CLIC4, APOOP5, AMFR, NUDT21, MIR3935,
OGFOD1, GNAO1-AS1, LOC283856, GNAO1, MIR218-1, ZFP90, CAVIN1, AKR7L, STAT3, ADGRG3, CX3CL1, LOC646471, MTFR1L, SELENON, PAQR7, AUNIP, SEMA3D, LDLRAP1, HTR6, GLG1, DRC7, LDLRAD2, LINC01192, FBXO42, NUDT7,
MIR3917, STMN1, MIR4253, C1QC, CLEC3A, WNT4, CPNE2, WDR59, CTRB2, CTRB1, ATP6V0A1, DDOST, SEMA3A, TYW1B, GRAMD1C, ACTL8, TCEA3, FHAD1, TMEM82, GARIN6, HDIP1, MYLK3, VPS35, ORC6, TMEM51-AS1,
PDIK1L, ZBTB17, FAM110D, ZNF593, SLC30A2, TRIM63, CNKSR1, CATSPER4, SH3BGRL3, CEP85, CAPNS2, CDH11, SLC9A9, EXTL1, LINC00339, DHODH, CDC42, PACRGL, PHKB, KDF1, PTPN12, CNOT1, CFDP1, PAFAH2, TMEM231,
SYF2, RSRP1, N4BP1, KRTAP1-1, NUP93, ZBTB45, NLRC5, MIR3115, KDM1A, FDPSP2, STAT5A, SDR42E1, MACO1, SYCE1L, SEMA3E, RCC2, PADI3, PRAMEF17, PADI2, SRM, EXOSC10, ANGPTL7, MTOR-AS1, MTOR, ADAMTS18,
SEC22A, SIAH1, LOC100507577, ABCC11, CLMB, MIR1910, LOC100506801, PRAMEF16, PLA2G5, SELENOT, MAF, ARHGEF10L, EIF4G3, PRAMEF19, LOC391003, PRAMEF20, GPT2, NCMAP, CD52, UBXN11, SPEN, LPCAT2, SLC6A2, PMFBP1, MAN1C1,
HMGN2, MIR1976, RPS6KA1, KRT33B, CELA2A, PKD1L3, RAP1GAP, PRMT7, VAC14, SFN, GINS2, NUDC, ALPL, DYNLRB2, SPMIP8, MTHFSD, FOXC2, FLJ30679, DTX2, HSD17B2, CIMIP6, RNA5SP411, FAM86HP, LINC01097, LINC01096,
MIR5091, NKX3-2, CBLN1, C16orf78, TMEM51, TXNL4B, SEMA5B, TARDBP, MASP2, MAD2L2, FBXO2, FBXO6, FBXO44, UBIAD1, DISP3, LOC100129617, CDK14, C1QTNF7, FBXO40, CETP, TMCO4, CDH8, CRYBG2, CALN1, CPEB2,
CELA3B, PIGV, ZDHHC18, ANKRD26P1, PAX7, CNGB1, CIROZ, MDS2, DHDDS, LAPTM5, NR0B2, GPATCH3, GPN2, EMC8, IQCJ-SCHIP1, CYBA, IL17C, MVD, IRX6, MFAP2, SMIM20, FOXL1, LINC02167, CLRN2, MED28,
LAP3, ABCC12, CAPZB, USP48, BOD1L1, LOC400558, SLC22A31, CDH15, LINC01085, SPATA2L, ZNF276, VPS9D1-AS1, SPATA33, VPS9D1, CHMP1A, CDK10, DPEP1, TMEM50A, FOXF1, LOC146513, SNAI3, VAT1L, PADI1, MIR4632, RNU6-48P,
DRAXIN, CFAP107, DHRS3, AADACL4, ITFG1, GALNT17, NPPA, NPPA-AS1, NPPB, KIAA2013, CC2D2A, CD38, ZBED11, LONP2, MIR429, MIR200A, MIR200B, USP17L30, USP17L21, USP17L28, USP17L22, USP17L20, USP17L5, USP17L29, USP17L26,
USP17L27, USP17L24, USP17L25, USP17L19, USP17L17, USP17L15, USP17L13, USP17L12, USP17L11, USP17L10, USP17L18, USP17L9P, USP17L6P, C1QTNF12, B3GALT6, CNTNAP4, SHCBP1, PDPN, ZNF683, LIN28A, LINC00922, LOC100130700, MIR548I2, CPEB2-DT, FLJ36777,
GRPEL1, TADA2B, LOC100129931, CFAP184, MIR4454, MRFAP1L1, BLOC1S4, LOC93622, S100P, MRFAP1, KIAA0232, TAPT1-AS1, FGFBP2, FGFBP1, TAPT1, LINC00917, LINC00304, MIR5189, ZFPM1, CES1P2, MIR4720, FNDC10, MIB2, MAP1LC3B, LOC283914,
DFFA, TACC3, TMEM129, SLBP, FAM53A, CRIPAK, LOC100129917, NICOL1, ASPNAT, NBPF3, MIR548W, DCAF16, SOD3, MIR573, SLC34A2, CES5A, ANAPC4, SEPSECS, PLLP, MIR572, HS3ST1, CRHR1, MIR4275, QDPR, CPTP,
TAS1R3, DVL1, INTS11, MXRA8, PUSL1, SCNN1D, ACAP3, RBPJ, LINC01342, CORT, CENPS-CORT, CENPS, PGD, MIR378D1, SNORD68, RNF212, TMED11P, KLHL17, PLEKHN1, HES4, PERM1, ISG15, NOC2L, SAMD11, JAKMIP1,
PRAMEF12, LOC146481, MTHFR, AGTRAP, GSE1, C1QB, EPHB2, AADACL3, TNFRSF1B, CLCN6, FANCA, MIIP, FBXL5, BST1, TNFRSF18, WFS1, BRCA1, TTLL10, UBE2J2, ACSF3, DRD5, MIR3138, ARID1A, SLC75A1, SH3BP2,
CMC2, CENPN, MAN2B2, LOC100505912, ATP5ME, MYL5, SLC49A3, LOC100130872, SPON2, LOC650293, HMX1, MIR4798, MMP2, CAMK1D, ZNF469, SSU72, ATAD3A, TMEM240, PCGF3, BCAR1, C16orf95, CALB2, HTRA3, TRMT44, TRIM28,
MIR943, NCAPG, KRTAP2-4, SEL1L3, PI4K2B, SEPSECS-DT, ZCCHC4, LUZP1, MIR548AC, CACNA2D1, LOC148413, MRPL20, CCNL2, AURKAIP1, VWA1, ANKRD65, TMEM278, CDT1, APRT, TBC1D14, ZNF778, LOC100130417, HSBP1, FENDRR, LOC285484,
SNAI3-AS1, LOC100133461, CFHR3, GAN, ATMIN, TNFRSF8, SPG7, MXD4, HAUS3, MIR4800, SDF4, TNFRSF4, KLHL36, NFAM1, WDR1, RBP7, GCSH, LZIC, NMNAT1, CTNNBIP1, KANSL1, ZNF141, NOP14-AS1, NOP14, ZNF876P,
MIR4274, FAM184B, HGFAC, LRPAP1, IRX3, IRX5, CRNDE, ZC3H18, IGSF21, KRTAP2-3, DHX15, HTT-AS, ACOX3, CHMP2A, UVSSA, UBE2M, MAEA, NELFA, SCARNA22, CASZ1, LETM1, LRRC38, WFDC1, TBC1D19, LINC00955,
TADA2A, ATAD3C, ATAD3B, CRMP1, PABPN1L, TRAPPC2L, BCO1, PIK3CD-AS1, PIK3CD, MLYCD, ADRA2C, CPNE7, HSP90AB2P, HSDL1, DNAAF1, CTBP1-DT, CCKAR, STIM2, RNF166, POLN, FAM41C, ABCA11P, PLOD1, MFN2, TMEM52,
CALML6, GRK4, UBE4B, ZNF732, RGS12, ADD1, ZDHHC7, CIBAR2, ADGRA3, PDE6B, MIR5093, TNIP2, C16orf46, TBC1D3H, COX4I1, CHST6, DOK7, ZNF721, KIFC3, MIR3182, HP, HPR, FGFR3, LGI2, CYLD,
KCNIP4-IT1, LOC643802, AKTIP, ZCCHC14, MPHOSPH6, LOC100287036, ZNF518B, SLC2A7, JPH3, GNB1, SPIRE2, TUBB3, MC1R, DAZ1, CENPBD1P, TCF25, DEF8, GBA3, OTOP1, TMEM128, LYAR, ZBTB49, CA5A, PIGG, MEAK7,
COTL1, KRTAP2-2, LOC400548, KIF1B, PRDM7, LINC00311, GPR78, LOC727710, FAM193A, MSX1, KCNG4, RAB28, GABRD, GOLGA6L4, AFAP1-AS1, HSPH1, SKI, HES5, PLCH2, RPGRIP1L, FAAP20, NSD2, PPM1L, SNX20, NOD2,
SALL1, LINC01587, N4BP2L1, PCDH7, GPR12, MTRNR2L1, MZF1, NADK, ZAR1L, FGFRL1, IDUA, SLC26A1, ENO1-AS1, ADCY7, BRD7, ENO1, CNEP1R1, HEATR3, PCLO, SHISA2, MBTPS1, GPR157, MIR34A, SLC2A5, AFG3L1P,
SLC7A5, RNF4, RNU6-78P, CRISPLD2, KIAA0513, CPZ, GAK, CYTL1, POLR1D, STARD13-AS, FAM86EP, MSANTD1, ZNF490, OSGIN1, MEDAG, CCDC149, EPHB1, CCNA1, SERTM1, LINC00919, TOX3, CA6, PPARGC1A, FAM27E5, RNF6,
RFXAP, LOC100131691, EXOSC8, MTIF3, GTF3A, ALG5, RASL11A, KLHDC4, SNORD102, SNORA27, RPL21, MICOS10P1, N4BP2L2-IT2, TPTE2P6, HSPG2, SLIT2, URAHP, GAS8-AS1, DRC4, MST1L, CFAP99, NSG1, STX18, SPATA21, MAB21L1,
LINC00423, AFAP1, KRTAP2-1, GSX1, RFC3, CPAP, TTC34, MMEL1, CHRNA6, THAP1, MIR4469, FLJ36000, HTT, PEX10, RER1, LOC100129534, MIR3680-1, MIR3680-2, LINC02911, CASC16, MTMR6, CCDC169, NUP58, CDK8, POTEA,
RNF17, NECAB2, CENPBD2P, USP12, PRXL2B, PABPC3, C1QTNF9, TEX26-AS1, TENT4B, RHCE, N4BP2L2, LINC00398, PRDM2, SRRM3, LINC00115, SCAPER, USP10, DTHD1, PANK4, AMER2, KL, MIR551A, USPL1, PSAPL1, URAD,
CDX2, SH3TC1, RNF170, ZFYVE28, LCORL, GALNS, LOC115110, CES1, SOHLH2, PCOTH, C1QTNF9B, LOC283922, ACTRT2, PRDM16-DT, MIR4251, RNF223, AGRN, KAT6A, POSTN, PDX1, SPART-AS1, SPATA13-AS1, CLNK, HMGB1, SPART,
DKK4, VDAC3, MST1P2, CSNK1A1L, RXFP2, SUPT20H, CBFA2T3, RPL13, EVPLL, SLC46A3, POMP, POMZP3, LOC100133091, DPH1, OVCA2, MIR212, MIR132, FNTA, HOOK3, OR1G1, LDB2, OR1A2, CLUH, HGSNAT, OR1D2,
OR1A1, OR3A1, OR3A2, MIR5692A1, HIC1, LINC00547, TPRG1L, WRAP73, PROM1, MICU2, CPLX1, SMIM19, VAMP3, LINC00327, TXNRD1, EID3, PAN3-AS1, DBNDD1, MIR2276, CCDC169-SOHLH2, MTUS2-AS1, LINC00544, UBL3, LINC00297, CHRNB3,
LINC00426, UFM1, LINC00332, LINC00548, NHLRC3, MIR4305, POLB, SLC45A1, SKA3, KRT17P5, MRPL57, SAP18, TMEM201, TNFRSF14, ZDHHC20, RBL2, MYO19, AP3M2, HTRA1, SNORD91B, SNORD91A, TSR1, SRR, MNT, MIR320D1,
POMK, EVC, KBTBD7, ATP12A, KBTBD6, MIR1253, PAFAH1B1, RNU6-76P, OR1D4, OR1E2, WASF3, FAM131C, OR1E1, OR3A3, ASPA, SPATA22, H6PD, BASP1P1, PRAMEF10, PRAMEF4, UTS2, LINC00366, ALOX15, MIPEP, PLCG2,
SLC20A2, SERPINF2, NKD1, C1orf159, PROSER1, STOML3, SMIM1, GFOD3P, LRRC47, C1orf174, LINC01346, LINC01134, ZNF423, SMAD9, LINC01128, TRPV3, RPA1, TMEM175, DGKQ, P2RX5, P2RX5-TAX1BP3, EMC6, TAX1BP3, BHLHA9, PDS5B,
TRARG1, MIR486-1, OR7E37P, NAA16, METTL16, NKX6-3, PLAT, LOC284661, SUGT1P3, THAP3, PHF13, MIR621, SPSB1, MRPS31, MTRF1, DFFB, WBP4, MIR4417, MIR22HG, TLCD2, WDR81, MIR22, KCNJ18, RTN4RL1, ATP2A3,
MEGF6, P2RX1, OR3A4P, CCDC144NL, ATP5F1EP2, CHD9, CAMKK1, KCNJ12, STX18-AS1, MYBBP1A, GGT6, SPNS2, TAF1C, CFAP74, IL17D, SACS, GINS4, TNFRSF9, EEF1AKMT1, HASPIN, HNRNPCL2, SLC38A8, ARHGEF16, MORN1, SHPK,
CCDC27, LOC100130964, CTBP1, MIEF2, SMCR8, LLGL1, FLII, ALKBH5, DNAJC11, MIR5006, PARK7, PAN3, MYO1C, VPS13D, OR1D5, PITPNA-AS1, INPP5K, TAS1R1, PLD6, SCARF1, PRPF8, RILP, ELF1, OR10A5, COPS3,
ECE1, BRCA2, GOLGA7, XPO4, PER3, SERPINF1, RNU6-67P, COG6, MMP23B, SLC35E2B, KCTD4, AKAP11, CROCCP2, MIR4722, NUFIP1, SHMT1, VWA8-AS1, SMYD4, TOP3A, SGCG, HNRNPA1L2, SUGT1, ERRFI1, DHRS7B, CDRT15L2,
SGSM2, SLC25A15, CRK, FOXO1
